Organism: Homo sapiens
Source: Harmonizome dataset GeneRIF Biological Term Annotations
Set type: biological term
Association: gene-biological term associations from literature-supported statements describing functions of genes
Measurement: association by literature curation

Genes (28):
- MRC1 (mannose receptor C-type 1)
- PROS1 (protein S)
- F5 (coagulation factor V)
- F10 (coagulation factor X)
- PROC (protein C, inactivator of coagulation factors Va and VIIIa)
- TFPI (tissue factor pathway inhibitor)
- GZMM (granzyme M)
- LRPAP1 (LDL receptor related protein associated protein 1)
- F11 (coagulation factor XI)
- F8A1 (coagulation factor VIII associated 1)
- F9 (coagulation factor IX)
- ADAMTS13 (ADAM metallopeptidase with thrombospondin type 1 motif 13)
- ADAMDEC1 (ADAM like decysin 1)
- F2 (coagulation factor II, thrombin)
- LMAN1 (lectin, mannose binding 1)
- LDLR (low density lipoprotein receptor)
- HLA-DQB1 (major histocompatibility complex, class II, DQ beta 1)
- AVPR2 (arginine vasopressin receptor 2)
- F8 (coagulation factor VIII)
- CTSG (cathepsin G)
- HLA-DRB1 (major histocompatibility complex, class II, DR beta 1)
- VWF (von Willebrand factor)
- IL10 (interleukin 10)
- F13A1 (coagulation factor XIII A chain)
- PLA2G2A (phospholipase A2 group IIA)
- LRP1 (LDL receptor related protein 1)
- AQP2 (aquaporin 2)
- MCFD2 (multiple coagulation factor deficiency 2, ER cargo receptor complex subunit)

Set: fviii
